regulation of calcium-mediated signaling
Dictyostelium discoideum, Gene Ontology annotations

Any process that modulates the frequency, rate or extent of calcium-mediated signaling, the process in which a cell uses calcium ions to convert an extracellular signal into a response.

Identifier: GO:0050848
Synonyms: regulation of calcium-mediated signalling
Parent terms: is a regulation of intracellular signal transduction
Regulates: regulates calcium-mediated signaling
Child terms with annotated genes: positive regulation of calcium-mediated signaling (1); regulation of CAMKK-AMPK signaling cascade (1)
Aspect: biological process
Evidence codes: IBA biological aspect of ancestor; IEA electronic annotation; IGI genetic interaction

Genes annotated directly (7):
- p2xA (P2X receptor): acts upstream of or within, IGI with p2xD, p2xE, p2xC, p2xB PMID:19833731 | involved in, IEA
- p2xC (hypothetical protein): acts upstream of or within, IGI with p2xD, p2xE, p2xB, p2xA PMID:19833731 | involved in, IEA
- selk (selenoprotein K): involved in, IBA
- p2xB (hypothetical protein): acts upstream of or within, IGI with p2xD, p2xE, p2xC, p2xA PMID:19833731 | involved in, IEA
- p2xE (hypothetical protein): acts upstream of or within, IGI with p2xD, p2xC, p2xB, p2xA PMID:19833731 | involved in, IEA
- p2xD (hypothetical protein): acts upstream of or within, IGI with p2xE, p2xC, p2xB, p2xA PMID:19833731 | involved in, IEA
- rgn (senescence marker protein-30 family protein): involved in, IBA

Further genes annotated to more specific terms (2):
hd, gefM
